Organism: Mus musculus
Source: miEAA, KEGG mature

microRNAs (199):
mmu-miR-669m-3p, mmu-miR-669k-3p, mmu-miR-344f-3p, mmu-miR-466b-3p, mmu-miR-155-5p, mmu-miR-590-3p, mmu-miR-466i-3p, mmu-miR-3098-3p, mmu-miR-381-3p, mmu-miR-126a-3p, mmu-miR-1192, mmu-miR-5123, mmu-miR-294-3p, mmu-miR-7b-5p, mmu-miR-669h-3p, mmu-miR-673-5p, mmu-miR-883b-3p, mmu-miR-297b-3p, mmu-miR-3110-5p, mmu-miR-181a-5p, mmu-miR-1971, mmu-miR-486a-5p, mmu-miR-666-3p, mmu-miR-3971, mmu-miR-15a-5p,
mmu-miR-99b-5p, mmu-miR-466g, mmu-miR-1194, mmu-miR-3097-5p, mmu-miR-129-2-3p, mmu-miR-758-3p, mmu-miR-223-3p, mmu-miR-466q, mmu-miR-669a-3-3p, mmu-miR-324-3p, mmu-miR-30d-5p, mmu-miR-3470b, mmu-miR-24-3p, mmu-miR-871-5p, mmu-miR-466a-3p, mmu-miR-1a-3p, mmu-miR-27a-3p, mmu-miR-466l-3p, mmu-miR-425-5p, mmu-miR-3473a, mmu-miR-3964, mmu-miR-214-3p, mmu-miR-187-3p, mmu-miR-34a-5p, mmu-miR-703,
mmu-miR-26a-5p, mmu-miR-741-3p, mmu-miR-5098, mmu-miR-145a-5p, mmu-miR-3085-3p, mmu-miR-101a-3p, mmu-miR-669n, mmu-miR-329-3p, mmu-miR-342-3p, mmu-miR-377-3p, mmu-miR-1942, mmu-miR-541-5p, mmu-miR-883a-3p, mmu-miR-129-1-3p, mmu-miR-674-5p, mmu-miR-449c-5p, mmu-miR-509-5p, mmu-miR-669a-3p, mmu-miR-302a-3p, mmu-miR-3093-5p, mmu-miR-185-5p, mmu-miR-370-3p, mmu-miR-150-5p, mmu-miR-466o-3p, mmu-miR-466h-3p,
mmu-miR-295-3p, mmu-miR-3078-5p, mmu-miR-16-5p, mmu-miR-709, mmu-miR-449a-5p, mmu-miR-466m-3p, mmu-miR-1903, mmu-miR-1933-3p, mmu-miR-103-3p, mmu-miR-686, mmu-miR-878-5p, mmu-miR-669o-3p, mmu-miR-343, mmu-miR-669f-3p, mmu-miR-30b-5p, mmu-let-7b-5p, mmu-miR-129-5p, mmu-miR-3471, mmu-miR-433-3p, mmu-miR-466f-3p, mmu-miR-291a-3p, mmu-miR-873a-5p, mmu-miR-298-5p, mmu-miR-31-5p, mmu-miR-149-5p,
mmu-miR-683, mmu-miR-3088-3p, mmu-miR-143-3p, mmu-miR-1927, mmu-miR-34b-5p, mmu-miR-466p-3p, mmu-miR-5127, mmu-miR-19b-3p, mmu-miR-669j, mmu-miR-1960, mmu-miR-302b-3p, mmu-miR-126a-5p, mmu-miR-323-5p, mmu-miR-96-3p, mmu-miR-193b-3p, mmu-miR-3065-5p, mmu-miR-342-5p, mmu-miR-1896, mmu-miR-29c-3p, mmu-miR-3086-3p, mmu-miR-434-3p, mmu-miR-466k, mmu-miR-29b-1-5p, mmu-miR-1981-5p, mmu-miR-1264-3p,
mmu-miR-134-5p, mmu-miR-486b-5p, mmu-miR-29a-3p, mmu-miR-466d-5p, mmu-miR-133a-3p, mmu-miR-221-3p, mmu-miR-142a-3p, mmu-miR-449b, mmu-miR-1898, mmu-miR-1b-5p, mmu-miR-3095-5p, mmu-miR-743b-3p, mmu-miR-1251-5p, mmu-miR-3066-5p, mmu-miR-384-5p, mmu-miR-448-3p, mmu-miR-669c-5p, mmu-miR-222-3p, mmu-miR-208a-5p, mmu-miR-9-5p, mmu-miR-466l-5p, mmu-miR-466d-3p, mmu-miR-743a-3p, mmu-miR-124-3p, mmu-miR-362-3p,
mmu-miR-182-5p, mmu-miR-30c-5p, mmu-miR-3473c, mmu-miR-17-5p, mmu-miR-706, mmu-miR-29b-3p, mmu-miR-3102-3p, mmu-miR-190a-5p, mmu-miR-340-5p, mmu-miR-199a-3p, mmu-miR-3087-3p, mmu-miR-136-5p, mmu-miR-466n-3p, mmu-miR-105, mmu-miR-5125, mmu-miR-467g, mmu-miR-467f, mmu-miR-3072-3p, mmu-miR-378a-3p, mmu-miR-453, mmu-miR-539-3p, mmu-miR-188-5p, mmu-miR-3473d, mmu-miR-5101, mmu-miR-301b-3p,
mmu-miR-3102-5p, mmu-miR-34c-5p, mmu-miR-882, mmu-miR-466c-3p, mmu-miR-297c-5p, mmu-miR-3063-3p, mmu-miR-297a-5p, mmu-miR-346-5p, mmu-miR-302d-3p, mmu-miR-669b-5p, mmu-miR-3064-5p, mmu-miR-27b-3p, mmu-miR-495-3p, mmu-miR-297b-5p, mmu-miR-30a-5p, mmu-miR-362-5p, mmu-miR-30e-5p, mmu-miR-207, mmu-miR-409-5p, mmu-miR-451a, mmu-miR-466e-3p, mmu-miR-219a-5p, mmu-miR-669i, mmu-miR-466i-5p

microRNA set: Phospholipase D signaling pathway
